Transcription factor: Snd1 (staphylococcal nuclease and tudor domain containing 1)
Species: Mus musculus
Database: TFLink, small-scale evidence

Targets (1):
- E2f1 (E2F transcription factor 1): inferred by curator [TRRUST]; PMID 29087512, 25627688
